Organism: Homo sapiens
Source: Enrichr library ENCODE Histone Modifications 2015
Set type: genes marked by a histone modification in a cell type, from ChIP-seq
Resource: http://genome.ucsc.edu/ENCODE/downloads.html

Genes (1999):
AACSP1, AARS1, AARSD1, ABAT, ABCD2, ABHD12B, ABHD14B, ABHD5, ABI2, ABLIM1, ACAA2, ACAD10, ACAP2, ACAT1, ACAT2, ACBD3, ACBD4, ACKR4, ACLY, ACOT8, ACP2, ACY3, ADA, ADAM17, ADAM29,
ADAMTS1, ADAMTS17, ADCK5, ADGB, ADGRE5, ADGRG6, ADO, ADPRM, AFTPH, AGBL4, AGR2, AHSA1, AKAP10, ALDH2, ALDOC, ALG12, ALG1L2, ALKBH4, ALKBH5, ALOX12P2, ALOXE3, ALPK2, AMACR, AMBN, AMIGO1,
AMOT, ANAPC1, ANGPTL6, ANKLE2, ANKRD10, ANKRD13C, ANKRD13C-DT, ANKRD17, ANKRD18DP, ANKRD26, ANKS6, AOC1, AP1AR, AP1G1, AP1M1, AP2B1, AP3B2, AP3S1, APIP, APLF, APOBEC3C, APOL4, APOL5, APRT, ARAP3,
ARFGAP3, ARFGEF1, ARFGEF3, ARHGAP10, ARHGAP18, ARHGAP21, ARHGAP22, ARHGAP24, ARHGAP31, ARHGAP42, ARHGEF11, ARHGEF40, ARID3B, ARIH2, ARL2, ARL2-SNX15, ARL3, ARL6IP1, ARMC10, ARMC2, ARMC5, ARMC6, ARMC7, ARMC8, ARMH3,
ARPC1A, ARSJ, ART4, ARVCF, ASAH2B, ASB6, ASB8, ASF1A, ASH2L, ASNS, ASXL2, ATAD1, ATF7IP2, ATG13, ATG2B, ATG5, ATG9A, ATL2, ATP10B, ATP12A, ATP1A4, ATP2B4, ATP5F1C, ATP5F1E, ATP5MK,
ATP5PO, ATPAF1, ATRIP, ATRN, ATXN1, ATXN1L, ATXN7L2, AUNIP, AURKA, AVEN, AZIN2, B3GALNT2, B3GNT4, BAG1, BAG5, BASP1, BATF3, BBLN, BBOF1, BBS7, BBS9, BCAS4, BCCIP, BCL2L13, BCL2L15,
BCL9, BCOR, BDNF-AS, BECN1, BEST1, BID, BIN3, BIRC6, BLTP3B, BMERB1, BMI1, BMPR1A, BMPR2, BMS1P4, BNIP2, BNIP3L, BOD1L1, BOLA3, BORCS6, BORCS8, BORCS8-MEF2B, BPI, BPNT1, BPNT2, BRCA2,
BRD9, BTBD10, BTBD7, BTBD8, BTBD9, BTD, BTK, BTLA, BTN2A3P, C11orf24, C11ORF48, C11orf71, C12orf57, C16orf95, C19orf25, C19orf44, C19orf48P, C1GALT1, C1GALT1C1, C1orf162, C1orf52, C1QBP, C1QTNF1, C1R, C22orf23,
C22orf31, C2CD3, C3orf62, C5orf15, C5orf22, C6orf52, C6orf58, C6orf89, C7orf25, C8B, C8orf82, C9orf40, CABCOCO1, CACTIN, CALHM3, CAMK1, CAMKMT, CAMKV, CAND2, CANX, CAP1, CAPN10, CARD8, CARMIL1, CARMIL2,
CARMIL3, CAST, CASTOR3P, CBFA2T2, CBLN3, CBS, CCDC102B, CCDC110, CCDC121, CCDC141, CCDC144CP, CCDC158, CCDC181, CCDC24, CCDC40, CCDC82, CCDC88B, CCL13, CCL17, CCL2, CCL22, CCL25, CCNE2, CCNI2, CCNT1,
CCT6A, CD151, CD1B, CD1C, CD1E, CD200R1, CD226, CD300A, CD300C, CD300E, CD300LG, CD302, CD44, CD83, CDC23, CDC25C, CDC26, CDC27, CDC40, CDC6, CDH7, CDK11A, CDK11B, CDK2, CDK2AP1,
CDKN2AIP, CDX2, CDYL, CEACAM21, CEACAM3, CEBPZ, CEMIP, CEMIP2, CENATAC, CENPH, CEP104, CEP162, CEP350, CEP44, CEP68, CEP72, CEP76, CEP78, CEP83, CES1P1, CES3, CFAP144, CFAP20, CFAP210, CFAP251,
CFAP43, CFAP68, CFAP77, CFAP95, CFAP97, CFH, CFI, CGN, CHCHD1, CHCHD10, CHCHD3, CHCHD4, CHD6, CHI3L1, CHMP2B, CHMP3, CHN1, CHODL, CHPT1, CHST3, CHST4, CHST6, CHTF18, CHTOP, CHUK,
CIAO3, CIPC, CITED1, CLBA1, CLCC1, CLCN7, CLDN7, CLEC4A, CLEC4M, CLNS1A, CLTCL1, CMTM8, CNBP, CNGA4, CNOT10, CNOT4, CNTN1, CNTNAP1, COA3, COA5, COA6, COA7, COBLL1, COG1, COG8,
COL21A1, COL25A1, COL6A2, COL7A1, COMMD4, COMMD5, COMMD9, COPA, COPE, COPG1, COPS3, COPS6, COPZ1, COQ9, COX4I1, COX6A1, COX6A2, COX6C, CP, CPA6, CPEB3, CPLANE2, CPSF1, CPSF2, CPSF6,
CRACR2B, CREG1, CRHR2, CRIP3, CS, CSAD, CSKMT, CSMD3, CSNK2A1, CSRNP3, CSTA, CTNNA1, CTSC, CTSO, CTU1, CUL2, CWC22, CWC25, CWF19L1, CX3CR1, CXCL1, CXCL3, CXCL5, CXorf38, CXorf58,
CYB561D1, CYB5A, CYB5D1, CYB5R5, CYBA, CYP1A2, CYP2J2, CYP4F12, CYP51A1, CYTIP, DAW1, DBI, DBP, DCAF7, DCAKD, DCTN1, DCTN3, DDAH1, DDX11L2, DDX19B, DDX31, DDX46, DDX52, DDX59, DDX60,
DEDD, DEF8, DEFB124, DEMA1, DENND1B, DENND2B, DERA, DEXI, DFFB, DGAT1, DGKE, DGKH, DHCR7, DHDDS, DHRS1, DHRS12, DHRS4, DHRS4L1, DHX57, DHX8, DIRAS2, DIS3, DIS3L2, DISP1, DISP2,
DISP3, DIXDC1, DLG1, DLG4, DLL1, DMAC1, DMAC2, DMRT2, DMTF1, DNAAF10, DNAAF11, DNAAF9, DNAJA4, DNAJB5, DNAJC12, DNAJC18, DNAJC22, DNAJC30, DNAJC6, DNASE1L1, DNM3, DNMT3A, DNTTIP2, DOC2A, DOCK8-AS1,
DOLK, DPH3, DPH6, DPPA3, DPY19L3, DPY30, DRC1, DRC11, DRC2, DRC4, DRC9, DSC3, DSTN, DSTYK, DTYMK, DUS2, DUS4L, DUSP10, DYNLL1, DYNLT5, E4F1, ECHDC1, EDA2R, EDC3, EDRF1,
EEA1, EED, EEF1G, EEF2, EFCAB10, EFCAB14, EFCAB6, EFCAB7, EFHC1, EFNA4, EFR3A, EHHADH, EIF2AK4, EIF2B1, EIF3D, EIF3I, EIF3L, ELF1, ELMO1, ELOA, ELOC, EMC8, EN2, ENDOD1, ENDOV,
ENOX1, ENTPD5, EPB41L4A, EPCIP-AS1, EPS8L1, ERCC6L2-AS1, ERLEC1, ERLIN1, ERRFI1, ERV3-1, ETS1, ETV2, ETV4, EVA1C, EXD3, EXOSC3, EXOSC4, EXOSC7, EXTL3, F3, F5, F8, FADD, FADS3, FADS6,
FAF1, FAM13B, FAM151B, FAM161B, FAM216B, FAM218A, FAM227B, FAM24B, FAM24B-CUZD1, FAM32A, FAM47E-STBD1, FAM90A1, FAN1, FANCI, FARSA, FARSB, FASTKD2, FASTKD5, FAXC, FAXDC2, FBLN5, FBN2, FBXL13, FBXL19, FBXL6,
FBXO11, FBXO22, FBXO28, FBXO33, FBXO42, FBXO45, FCER1G, FCF1, FCHSD2, FDFT1, FEM1B, FEN1, FGF14-IT1, FGGY, FIBIN, FICD, FKBP1A, FKBP1A-SDCBP2, FKBP5, FKBP8, FLJ35024, FLJ40852, FLNC, FLT1, FLT3,
FLVCR1, FNDC3A, FOLR1, FOXD3, FOXRED2, FRG1BP, FRK, FRMD3, FRY, FSTL5, FTSJ1, FYRD1, FZD1, FZR1, G3BP2, G6PD, GAA, GABPB1, GALNT2, GALNT5, GAN, GAPT, GAREM1, GARIN5A, GATAD1,
GATD3, GBE1, GBF1, GBX1, GCNT1, GCOM1, GDPD2, GEMIN2, GEMIN6, GEN1, GFER, GFM2, GFPT1, GFPT2, GGNBP1, GHR, GID4, GID8, GIMAP4, GIMAP8, GINS2, GINS3, GLB1L3, GLCE, GLE1,
GLMN, GLRA2, GLRA3, GLRX3, GLT8D2, GLYATL1, GMDS, GNA14, GNAQ, GNB2, GNL3, GNS, GOLGA7, GOLGB1, GOLIM4, GOSR2, GOT2, GPALPP1, GPAT4, GPATCH2L, GPATCH3, GPD1L, GPN2, GPR137B, GPR162,
GPR55, GPR63, GPRIN1, GRAP2, GRIN3A, GRK4, GRK5, GRN, GSTP1, GTF2B, GTF2E1, GTF2H3, GTF3C4, GUCY2D, H2BC11, H2BC6, H4C1, HACE1, HARS1, HARS2, HASPIN, HAVCR2, HCFC2, HDAC2, HDAC7,
HEATR5B, HECTD4, HELLS, HEPN1, HERC1, HERC5, HEXA, HEXA-AS1, HIF1AN, HIGD1A, HIGD2B, HINFP, HIPK1, HKDC1, HLA-DPB2, HLX, HMG20B, HMGA2, HMGB1, HMGCR, HNF1A-AS1, HNRNPAB, HNRNPD, HNRNPLL, HNRNPM,
HOMEZ, HOOK3, HOTTIP, HOXB13, HOXB6, HOXD1, HPCAL1, HSD17B10, HSPA1L, HSPA4, HSPBP1, HSPE1, HSPE1-MOB4, HTATIP2, HTR2A, HTT, HUS1, HYOU1, IAH1, ICE2, IDH3B, IDUA, IFI27L2, IFNA14, IFNA22P,
IFRD1, IFRD2, IFT54, IGHMBP2, IGSF8, IKBKG, IL11RA, IL12A, IL12RB1, IL17RA, IL18BP, IL2RA, IL4I1, IL4R, IMMP1L, IMPDH1, IMPDH2, INHBA, INKA1, INPP4B, INPP5F, INPP5J, INTS12, INTS3, IPPK,
ISM2, ISOC1, ITFG1, ITGA10, ITGA11, ITGA9, ITGAD, ITGAE, ITGAL, ITGB3BP, ITGB7, ITM2C, ITPKB, JADE2, JAGN1, JAK1, JAK3, JCAD, JMJD6, JMJD7, JMJD8, KANK2, KAT5, KATNAL2, KATNIP,
KBTBD4, KBTBD8, KCNC4, KCNH4, KCNIP2, KCNJ2-AS1, KCNK13, KCNK6, KCNN3, KCTD11, KCTD16, KCTD19, KCTD21, KCTD5, KDM1B, KHDRBS2, KIAA0513, KIAA1191, KIAA1958, KIF13B, KIF24, KIF2C, KIF5A, KIF5B, KIFC2,
KIT, KLC3, KLHDC9, KLHL20, KLHL22, KLHL24, KLHL26, KLHL28, KLHL36, KLRC2, KLRG1, KRAS, KRT10-AS1, KRT19, KRTAP4-2, KTN1-AS1, LAIR1, LAMB2, LAMC1, LAMTOR4, LARP6, LATS2, LCORL, LDHC, LDLR,
LDLRAD3, LEMD3, LENG1, LENG9, LEO1, LEPR, LETM1, LETMD1, LGALS3BP, LGMN, LHFPL1, LIF, LILRA3, LIMA1, LINC00115, LINC00336, LINC00426, LINC00518, LINC00954, LINC01816, LINC03040, LINC03122, LINS1, LLGL1, LLGL2,
LMAN2, LMOD1, LNX1, LOC100127983, LOC100128292, LOC100128338, LOC100128822, LOC100130275, LOC100130451, LOC100130581, LOC100131347, LOC100131691, LOC100132352, LOC100132781, LOC100133311, LOC100133461, LOC100240735, LOC100272217, LOC100287015, LOC100288428, LOC100288842, LOC100288974, LOC100289341, LOC100289361, LOC100294362,
LOC100499466, LOC100506083, LOC100506368, LOC100506409, LOC100506668, LOC100506874, LOC100506994, LOC100507003, LOC100507055, LOC100507156, LOC100507401, LOC100507466, LOC100507564, LOC100507600, LOC100507605, LOC143666, LOC144486, LOC147804, LOC148413, LOC149086, LOC152217, LOC153469, LOC220906, LOC253039, LOC254128,
LOC283481, LOC283683, LOC284385, LOC284648, LOC285540, LOC285972, LOC286114, LOC286135, LOC338799, LOC386758, LOC388553, LOC388796, LOC389705, LOC399815, LOC400891, LOC439994, LOC645166, LOC645513, LOC654342, LOC727710, LOC729156, LOH12CR2, LONP1, LPAR1, LPCAT4,
LPP-AS2, LRIF1, LRIG3, LRPAP1, LRRC14, LRRC17, LRRC8B, LRRC8C, LRRC8E, LRRK1, LRRTM3, LRSAM1, LRTM2, LSG1, LSM7, LTB4R, LTBP1, LTBP3, LUZP1, LY6K, LYPD5, LYPLA2, LYRM2, LYRM9, M1AP,
MACC1, MAF, MAGOH, MAGOHB, MAK16, MAP3K13, MAP3K14, MAP3K3, MAP3K7, MAP3K7CL, MAPK7, MAPKAP1, MAPT, MARCHF5, MARK4, MAST4, MAT2B, MAU2, MBD5, MBIP, MBOAT4, MC4R, MCAT, MCEE, MCM3,
MCM8, MCMDC2, MCOLN1, MEA1, MEAK7, MED12, MED14, MED16, MED17, MED22, MED25, MED6, MELTF-AS1, MERTK, METAP2, METTL18, METTL27, METTL2A, MFAP4, MGC2889, MIAT, MICOS10, MICOS10-NBL1, MIEN1, MIMS1,
MIPOL1, MIR1307, MIR193B, MIR210HG, MIR2277, MIR3197, MIR3200, MIR3202-2, MIR3656, MIR378F, MIR3913-2, MIR423, MIR4276, MIR4307, MIR4449, MIR4453HG, MIR4497, MIR4698, MIR4708, MIR4748, MIR4754, MIR4770, MIR621, MIR676, MITD1,
MKX, MLH1, MMRN2, MOB1A, MOB2, MORC3, MOSMO, MPHOSPH10, MPHOSPH8, MPLKIP, MPPE1, MPST, MPZL3, MRAS, MRC2, MRE11, MRFAP1, MRM2, MRM3, MROCKI, MRPL1, MRPL12, MRPL14, MRPL20, MRPL24,
MRPL30, MRPL48, MRPS10, MRPS15, MRPS16, MRPS21, MRPS25, MRPS26, MRPS28, MRPS9, MSL3B, MST1R, MT1F, MT1X, MTARC1, MTARC2, MTERF1, MTG2, MTHFD2L, MTIF2, MTOR, MTPAP, MTREX, MTRF1L, MUM1,
MVD, MXRA8, MYBL1, MYCBP, MYL4, MYL6B, MYL9, MYO5A, MYO6, MYPOP, MYZAP, MZT2A, N4BP2L1, N4BP2L2, NAA50, NAE1, NAPRT, NAPSB, NARF, NARS2, NBR1, NCBP1, NCBP2, NCBP3, NCF4,
NCOA7, NCR1, NDOR1, NDUFA13, NDUFA3, NDUFAF1, NDUFAF6, NDUFAF7, NDUFB10, NDUFB5, NDUFB9, NDUFS1, NDUFS3, NEFH, NEK6, NEURL3, NEUROG2, NFAM1, NFATC2IP, NFE2L1, NFKBIB, NFRKB, NGLY1, NID2, NIF3L1,
NIFK, NIPAL1, NME6, NMNAT1, NNT, NOL10, NOL12, NOL4, NOL6, NOL7, NOL9, NOP53, NOP56, NOP9, NPDC1, NPM3, NPY5R, NRN1, NRP2, NSDHL, NSUN2, NT5C, NTHL1, NTN4, NTS,
NTSR1, NUCKS1, NUDC, NUDT1, NUDT16, NUDT4, NUGGC, NUP107, NUP160, NUP188, NUP214, NUP54, NUTM1, NVL, NXPE3, NYX, OAS1, OAT, OCA2, OCEL1, OFD1, OGFOD1, OGFRL1, OLA1, OLFM1,
OLMALINC, OPA1, OPHN1, OR14I1, OR2B2, OR52B2, OR9A4, OSBPL1A, OSBPL7, OSER1, OSGIN1, OSTF1, OVOL2, OXSM, P2RX3, P2RY2, P3H1, P4HA2, PAAF1, PABIR2, PABPC4L, PAGR1, PAH, PAK6-AS1, PALS2,
PANK4, PARK7, PARP16, PARP3, PARPBP, PARVG, PATZ1, PAX5, PBXIP1, PCBD2, PCCA, PCDH10, PCDHA3, PCDHGA10, PCDHGA4, PCDHGA7, PCDHGB1, PCGF3, PCTP, PCYOX1, PCYOX1L, PDAP1, PDE8B, PDF, PDHB,
PDK1, PDK3, PDK4, PDP1, PDSS2, PELO, PER3, PERP, PET117, PEX12, PF4, PFDN5, PFKFB3, PFKFB4, PGAP4, PGLYRP3, PGM2, PGM5, PGRMC1, PHAF1, PHF7, PHIP, PHKA2, PHOSPHO2, PHOSPHO2-KLHL23,
PIAS2, PIGP, PIK3CD-AS1, PITPNC1, PKM, PLA2R1, PLAAT2, PLAAT4, PLAT, PLCD4, PLCH1, PLEKHF1, PLEKHH1, PLEKHJ1, PLLP, PLOD1, PLXNA2, PMS2, PMS2P4, PMVK, PNKD, PNPT1, POC1A, POLA2, POLB,
POLD2, POLDIP2, POLG, POLR1A, POLR2F, POLR2I, POLR2J, POLR2J4, POLR3D, POLR3E, POLRMT, POM121C, POMGNT2, POP4, PORCN, POU4F1, PPARA, PPAT, PPFIA1, PPFIBP2, PPHLN1, PPIL4, PPM1K, PPOX, PPP1R14C,
PPP1R14D, PPP1R21, PPP1R36, PPP2CB, PPP2R1A, PPP4C, PPP6C, PRAF2, PRDM1, PRDM4, PREPL, PRH1-PRR4, PRKCH, PRKCSH, PRKD2, PRKRIP1, PRORP, PRORSD1P, PROX1, PRPF38B, PRPF4, PRR13, PRSS27, PRSS37, PSMA5,
PSMA6, PSMA8, PSMB5, PSMB7, PSMC6, PSMD12, PSMD3, PSMD9, PSPC1, PTCH2, PTER, PTGFR, PTGS1, PTPN23, PURG, PYGO2, QARS, QRSL1, RAB22A, RAB27A, RAB28, RAB2A, RAB2B, RAB31, RAB5IF,
RAB9A, RABGGTA, RABL2A, RAD51AP1, RAET1G, RALA, RALY, RANBP10, RANBP9, RAP1A, RAPGEF2, RAPH1, RARS2, RASGRP3, RASSF6, RASSF7, RASSF9, RBBP9, RBL1, RBM23, RBM24, RBM3, RBM33, RBM34, RBM4,
RCC1, RD3, RECQL, REEP5, REM1, REP15, RETREG1, REV3L, REXO4, RFX4, RGS16, RGS5, RHBDD2, RHBDD3, RHCG, RHOT2, RIBC2, RIC8A, RIDA, RIGI, RILPL1, RIMS2, RIN2, RIOK2, RIPPLY2,
RMND5B, RNASE2CP, RNASE9, RNASEH1, RNASEH1-DT, RNASEH2A, RND3, RNF121, RNF123, RNF187, RNF212, RNF25, RNGTT, RNPS1, ROCK2, RPAP2, RPGRIP1, RPIA, RPL23AP7, RPL3, RPL35, RPL35A, RPL36A, RPL36A-HNRNPH2, RPL39L,
RPN2, RPP38-DT, RPRD1B, RPS11, RPS15, RPS27, RPS6KB1, RPS6KB2, RPS6KC1, RPUSD3, RRN3, RRP15, RRP1B, RRP36, RRP7A, RRP8, RSPH14, RSPH4A, RSPRY1, RSU1, RTCA, RTKN2, RTN4IP1, RUFY2, RUNDC1,
RUNX2, RUSC1, S100A13, S1PR5, SAA4, SAAL1, SAFB, SAMD15, SAMM50, SAP30BP, SAP30L, SAYSD1, SC5D, SCAND3, SCAP, SCN11A, SCN9A, SDHC, SDS, SEC24A, SEC24B, SEC24D, SELENOO, SELP, SEMA4B,
SEMA6C, SEMA7A, SENP2, SENP7, SEPTIN7, SEPTIN7P2, SERBP1, SERF2, SERHL2, SERINC1, SERP2, SESTD1, SETD1B, SETD6, SETDB2, SF3A1, SFXN4, SGCB, SGMS1, SGSH, SH2B1, SH2D3A, SH2D6, SH3BGRL2, SH3BP5,
SHE, SHROOM3, SIGLEC12, SIGLEC6, SIRAL1, SIRPB1, SIRT1, SIRT5, SKA3, SLA2, SLAMF7, SLBP, SLC11A1, SLC13A1, SLC13A5, SLC14A2, SLC16A5, SLC18B1, SLC22A31, SLC25A11, SLC25A12, SLC25A36, SLC25A44, SLC25A48, SLC26A11,
SLC27A4, SLC2A14, SLC30A6, SLC35E1, SLC38A9, SLC39A1, SLC39A14, SLC3A2, SLC4A11, SLC52A2, SLC60A2, SLC66A1, SLC68A1, SLC7A3, SLC7A5, SLC8A3, SLFN13, SLFN5, SLX9, SMG1, SMG5, SMIM26, SMIM8, SMOX, SMYD2,
SMYD4, SNAP29, SNAPC1, SNAPC3, SNAPIN, SNHG3, SNHG32, SNHG6, SNHG8, SNORD60, SNRNP27, SNRPE, SNTA1, SNW1, SNX30, SORBS3, SOWAHC, SP110, SP140, SP2, SP8, SPAG5, SPAG6, SPATA24, SPATA4,
SPC24, SPCS1, SPCS2, SPG11, SPHK2, SPI1, SPIRE1, SPNS1, SPPL2B, SPRING1, SQOR, SRD5A1, SRP14, SRP68, SRP72, SRP9, SRPRA, SRSF1, SRXN1, SSPN, SSR3, SSX2IP, STAB2, STAC, STAG3,
STAM, STARD3, STARD9, STAT1, STAT5B, STAU2, STH, STIL, STK11IP, STK16, STK26, STK36, STX12, STX16, STX16-NPEPL1, STX2, STX7, STXBP6, SUCLG1, SUGP2, SULT1A2, SULT1C2, SUPT3H, SURF1, SURF2,
SURF6, SV2A, SVIP, SYN2, SYNGAP1, SYS1, SYT17, SZT2, TAAR5, TAB1, TADA3, TAF10, TAF3, TAF5L, TAF6L, TALDO1, TAMM41, TANC1, TANGO2, TAPBPL, TARP, TARS3, TAS2R38, TASP1, TATDN1,
TBATA, TBC1D10A, TBC1D13, TBC1D19, TBC1D32, TBC1D9, TBCEL, TBK1, TBL1X, TBL2, TBL3, TCEAL5, TCF4, TDP2, TEC, TEK, TEN1, TEN1-CDK3, TENT5D, TEX22, TFAP2E, THAP4, THEM4, THEM6, THOC7,
THSD1, THYN1, TIMD4, TIMM13, TIMM22, TLE1, TLE5, TMA16, TMA7, TMCC3, TMED10, TMED2, TMED7, TMED7-TICAM2, TMEM100, TMEM101, TMEM106B, TMEM108, TMEM117, TMEM120B, TMEM126A, TMEM131, TMEM131L, TMEM134, TMEM14A,
TMEM14B, TMEM150A, TMEM151A, TMEM184B, TMEM184C, TMEM185B, TMEM203, TMEM220, TMEM230, TMEM25, TMEM38B, TMEM39A, TMEM41A, TMEM87B, TMEM94, TMPO, TMPRSS11D, TMPRSS7, TMTC4, TMUB2, TMX2, TMX2-CTNND1, TNFRSF10B, TNFRSF11B, TNFRSF13C,
TNFRSF1A, TNFSF12, TNFSF12-TNFSF13, TNFSF15, TNS1, TNS3, TOMM22, TONSL, TOP3A, TOPBP1, TP53RK, TP53TG1, TPCN2, TPI1, TPP1, TPP2, TPRKB, TRA2A, TRAPPC13, TRAPPC2, TRAPPC6A, TRAPPC6B, TRIM35, TRIM52, TRIM56,
TRIM61, TRIM9, TRIO, TRIP11, TRMT1L, TRMT44, TRMT61A, TRPV4, TSKS, TSLIG2, TSNARE1, TSPAN16, TSPAN17, TSPAN33, TSPAN9, TSPYL5, TTC19, TTC27, TTC38, TTC7A, TTF1, TTLL7, TTPA, TUBB8, TUBG1,
TULP3, TUSC2, TUT4, TUT7, TVP23B, TWIST2, TWSG1, TXNL4A, TYK2, TYW1, U2SURP, UAP1, UBC, UBE2G1, UBE2K, UBE2L3, UBE2N, UBE2Q2P2, UBE3C, UBL5, UBOX5, UBP1, UBR4, UBXN1, UBXN8,
UCHL5, UGT3A2, ULBP3, UNC13B, UNC45A, UNC50, UPP1, URM1, USE1, USP11, USP14, USP25, USP49, USP53, UTP18, UTP3, VAMP3, VASH1, VCPIP1, VCPKMT, VDAC3, VGLL3, VMA12, VNN2, VNN3P,
VPS26A, VPS26B, VPS29, VPS39, VPS72, VRK2, VWA2, VWA8, VWF, WAPL, WASHC2C, WASHC2EP, WASHC4, WBP2NL, WDFY3, WDHD1, WDR18, WDR20, WDR24, WDR33, WDR37, WDR45, WDR48, WDR55, WDR64,
WDR77, WDR83OS, WDR90, WFDC1, XAB2, XK, XPO7, XRCC6, XRN2, XRRA1, YAF2, YARS2, YDJC, YIPF1, YIPF2, YIPF3, YIPF5, YIPF6, YPEL3, YPEL4, ZBED5, ZBTB20, ZBTB40, ZBTB46, ZC3H13,
ZC3H14, ZC3HC1, ZCRB1, ZDHHC1, ZDHHC13, ZDHHC17, ZEB1, ZEB1-AS1, ZFAS1, ZFP3, ZFP37, ZFYVE1, ZMYM5, ZMYND12, ZNF112, ZNF138, ZNF140, ZNF143, ZNF160, ZNF195, ZNF197, ZNF211, ZNF22, ZNF230, ZNF235,
ZNF248, ZNF251, ZNF266, ZNF271P, ZNF304, ZNF317, ZNF322, ZNF350, ZNF365, ZNF394, ZNF410, ZNF43, ZNF433, ZNF451, ZNF470, ZNF48, ZNF485, ZNF488, ZNF492, ZNF502, ZNF517, ZNF526, ZNF527, ZNF544, ZNF557,
ZNF560, ZNF566, ZNF57, ZNF586, ZNF600, ZNF611, ZNF615, ZNF621, ZNF644, ZNF658, ZNF677, ZNF70, ZNF701, ZNF703, ZNF707, ZNF709, ZNF726, ZNF749, ZNF75D, ZNF761, ZNF767P, ZNF774, ZNF776, ZNF777, ZNF780B,
ZNF782, ZNF8, ZNF808, ZNF816, ZNF816-ZNF321P, ZNF833P, ZNF845, ZNF85, ZNF875, ZNF890P, ZNFX1, ZNRF1, ZP3, ZPBP2, ZPR1, ZSCAN1, ZSCAN12, ZSCAN16, ZSCAN20, ZSCAN21, ZSCAN23, ZSCAN30, ZSWIM4, ZXDA

Gene set: H2AFZ CD14-positive monocyte hg19
